Signature: Lung_Wang05_64genes
Species: Homo sapiens
Database: GeneSigDB
Description: TABLE I. Transcripts of human growth factor expressed by human mast cells in a highly pure population
of in vitro derived human cord blood–derived mast cells
Tissue: Lung
Study organism: Human
Platform: affy_U133A
Source paper: PMID 15696083, Table11

Genes (58):
FGF22 HBEGF IGF2 TGFB1 PDGFD FGF3 BMP6 FGF17 BMP2 VEGFA KITLG FGF21 LEFTY2 FGF10 BMP1 FGF2 IGF1 AC104304.1 FGF6 HGF FGF23 TGFB2 BMP5 PSIP1 FGF13
FGF19 FGF12 PDGFC BMP7 BMP8B PDGFA FGF5 TYMP TGFB3 FGF14 PTN NGF BTC VEGFB EGF TGFA BMP4 NRG1 BMP10 FGF9 VEGFC HDGF INHBA FGF1 BMP3
VEGFD FGF20 AREG FGF8 CTF1 FGF18 FGF7 FGF11
